Gene list: poly(U) RNA binding (GO:0008266)
Species: Danio rerio
Database: FishEnrichr library GO Molecular Function 2018
Set type: genes annotated to a Gene Ontology molecular function

Genes (10):
- cirbpa (cold inducible RNA binding protein a)
- cirbpb (cold inducible RNA binding protein b)
- dazap1 (DAZ associated protein 1)
- pabpc1a (poly(A) binding protein, cytoplasmic 1a)
- pabpc1l (poly(A) binding protein, cytoplasmic 1-like)
- pabpc4 (poly(A) binding protein, cytoplasmic 4 (inducible form))
- rbms1a (RNA binding motif, single stranded interacting protein 1a)
- rbms2a (RNA binding motif, single stranded interacting protein 2a)
- rbms2b (RNA binding motif, single stranded interacting protein 2b)
- rbms3 (RNA binding motif, single stranded interacting protein)
